Human papillomavirus type 112 E7 protein (gene: E7)
Homo sapiens, Enrichr library Virus-Host PPI P-HIPSTer 2020

Set type: human proteins that interact, or are predicted to interact, with a virus or viral protein
Resource: http://phipster.org/

Genes (37):
TARS1 CBX3 BRCA1 VARS1 SUMO1 UBC PCBP2 SRC TP53 RAD23B TRIM28 CD8A UBD PFAS ELAVL1 ATM EZR GRB2 DPPA5 HSPA5 VCAM1 STAT3 SQSTM1 ARHGEF4 TXN
B2M STAT1 ITGA4 EGFR PCBP1 SUMO2 SMAD3 FN1 HNRNPK SUV39H1 GSTP1 MSN
